Organism: Homo sapiens
Source: ChEA3 tissue library, prostate
Content: genes co-expressed with the factor in samples of this tissue

Co-expressed genes (300):
ZSCAN9, PGBD1, LY86, RUFY1, GSTK1, BDH2, BTN2A1, ARL4A, ZNF311, CNRIP1, ADAMDEC1, SPATA9, ZKSCAN8P1, GPR150, CD14, RP9P, SLC35B3, TMEM176B, CIRSR, SLC35A1, BTN2A3P, CDO1, PPM1M, CATSPER3, GIMAP4,
LTC4S, ORC3, ADPRH, TICAM2, PPP1R21, ZFP2, AFP, PRSS45P, COL23A1, NKAPL, NMNAT3, GIMAP5, STX18, PCDH12, RAMP3, PDCL3P4, GIMAP6, CLDN22, ECHDC1, TMEM43, ZBTB49, UGP2, PCOLCE, FBXL5, CCNI2,
AIF1, CPQ, BTC, CPVL, COL21A1, GNPAT, PCGF1, CPA3, OPN1SW, EVC2, TIFAB, ANKMY2, TDP2, AC011380.8, DYSF, ZNF204P, THUMPD2, ADRA1B, CTHRC1, GIMAP7, THPO, TREM2, AUP1, TMIE, HNRNPDL,
RARRES2, ZFAND2B, CD86, KCNIP1, NME8, C1GALT1C1L, UNC5CL, GNRH1, ZNF603P, TTC31, PCDHB4, TLR1, AQP1, AC006978.6, MEGF10, ZNF22, GZMA, DYNLT1, HESX1, CALM2, CLEC5A, STING1, MAT2B, GPSM3, NFU1,
DKK2, FCER1G, FGF17, SUCNR1, STK38, SH2D3C, NRROS, HLA-DMA, PKDCC, NPR2, AC005682.6, UFSP2, SPARC, RARS2, AFAP1L1, TMEM176A, ZNF300P1, CD200R1, GFRA2, RP11-83A24.1, PAM, GIMAP8, LRRIQ4, ATP6V0E1, HPGDS,
LARP7, MYOZ3, QPCT, RPLP1P6, OST4, RALB, PXK, RP9, RP11-281O15.7, NOAZFP, SGCE, GZMK, RP11-379K17.5, CCDC28A, BTN3A3, FHL5, TMEM242, TRIM50, RNF130, EXOC2, IRF4, TUBB2BP1, DOK2, FRZB, MBOAT1,
STK32B, CPZ, CEP15, C1QTNF2, GPAT3, POPDC3, RPS27A, RPL29P19, HLA-DRA, CRYGS, AC010733.5, SLC25A12, FLT4, HELQ, GNG11, ALMS1P1, AC008592.3, RP4-756H11.5, ACOX2, TOMM7, RSPO3, AC009014.3, ASS1P1, HLA-DPA1, PLSCR4,
CCDC191, ZCWPW1, RP11-529F4.1, KCTD6, LAPTM4A, ZIC1, CD80, AGER, RNF25, PRRT1, PRPH2, RP11-38C17.1, PILRA, ARHGAP25, RP11-320P11.1, GLRB, BTN2A2, RP11-668G10.2, TRMT11, DCLK3, TRBC2, BTN3A1, TLR6, UGT3A2, MPP1,
ZNF34, ARAP3, RMP64, TIMD4, KRTCAP2, HLA-DPB1, ZNF366, MRPL53, HTRA1, NR3C1, C8orf58, GLT8D1, RAB1A, CHN1, FOLR2, ABHD14B, PITX2, CUTC, AC069257.6, YPEL5, SRI, PRRX2, MRAP2, WNT16, ANXA4,
PPP1R11, AC010468.1, RPL7P18, ECRG4, GALM, RCAN2, AOAH, FCHSD1, ZNF474, TRPC1, CYSTM1, CRHBP, CTC-303L1.1, TAFA1, TM4SF19-DYNLT2B, NMUR2, RP11-163E9.2, TMEM14C, RHOA, APOM, HLA-DRB1, MGST3, C6orf52, NPL, PDGFC,
DUSP22, PID1, ANXA5, CNPY4, CFAP36, STAT4, ZAR1, SLC9A9, PDCD1, BMP4, EIF2D, HK3, PKIA, NMI, RP11-427P5.3, IAH1, TIGD4, SUPT7L, PBX2, RP11-72M10.4, PLAC8L1, WDR70, CCN3, HTATIP2, TEC,
PRSS50, CACNA2D3, RP11-798K23.5, RP1-13D10.3, RFESD, KIAA0319, ARL6IP5, RNF146, AC132008.1, RP11-764I5.1, ZNF602P, SIT1, MEF2C, TTC27, ZKSCAN4, HEY2, SPINK8, SEC62, GPX3, S100A13, CRTAP, NMRK1, ABLIM3, PLSCR2, CTC-428G20.1

Transcription factor: ZSCAN26 (zinc finger and SCAN domain containing 26)
